MP_ABSENT_INTERSOMITIC_VESSELS
Mus musculus, MSigDB 2026.2.Mm, Mammalian Phenotype Ontology

absence of the primary blood vessel sprouts that originate from the dorsal aorta and posterior cardinal vein and align dorsoventrally at the myotomal boundaries between somites

Exact source: MP:0012254

Members (6):
- Adam10 (a disintegrin and metallopeptidase domain 10)
- Pofut1 (protein O-fucosyltransferase 1)
- Mib1 (MIB E3 ubiquitin protein ligase 1)
- Ovol2 (ovo like zinc finger 2)
- Poglut1 (protein O-glucosyltransferase 1)
- Ptprb (protein tyrosine phosphatase receptor type B)
